Organism: Mus musculus
Source: Mouse Genome Informatics, Mammalian Phenotype annotations of single-gene genotypes

Genes whose perturbation gives this phenotype (2):
- Nkx2-5 (NK2 homeobox 5): Nkx2-5<tm2Siz>/Nkx2-5<+> PMID:15085192
- Tbx5 (T-box 5): Tbx5<tm1.1Jse>/Tbx5<+> PMID:15289437

Further genes annotated to more specific terms (8):
- Xirp2 (xin actin-binding repeat containing 2)
- Popdc1 (popeye domain cAMP effector 1)
- Prkag2 (protein kinase, AMP-activated, gamma 2 non-catalytic subunit)
- Popdc2 (popeye domain containing 2)
- Mef2c (myocyte enhancer factor 2C)
- Tbx3 (T-box 3)
- Shox2 (SHOX homeobox 2)
- Sp4 (trans-acting transcription factor 4)

Phenotype: abnormal impulse conducting system morphology
any structural anomaly in the impulse-conducting system composed of modified cardiac muscle and having the power of spontaneous rhythmicity and conduction more highly developed than the rest of the heart
Identifier: MP:0004123
Synonyms: abnormal bundle of Kent; abnormal heart conducting system
Parent terms: is a abnormal heart morphology; is a abnormal cardiac muscle tissue morphology
Child terms with annotated genes: abnormal atrioventricular node morphology (1); abnormal sinoatrial node morphology (6); abnormal atrioventricular bundle morphology (3); abnormal Purkinje fiber morphology (3)
